Organism: Homo sapiens
Source: miEAA, NPInter mature

microRNAs (8):
- hsa-miR-181b-3p
- hsa-miR-543
- hsa-miR-320d
- hsa-miR-4782-5p
- hsa-miR-4429
- hsa-miR-320c
- hsa-miR-320b
- hsa-miR-4262

microRNA set: NONHSAG050781
